Myotis adversus: curated Gene Ontology annotations
Source: UniProt-GOA
Evidence codes: ISS sequence or structural similarity

mitochondrial inner membrane (cellular component, GO:0005743)
- MT-CYB (Cytochrome b): located in, ISS
